Gene list: (ER)-localized multiprotein complex, Ig heavy chains associated
Species: Homo sapiens
Database: Harmonizome dataset CORUM Protein Complexes
Link: http://mips.helmholtz-muenchen.de/genre/proj/corum/complexdetails.html?id=413
Set type: protein complex
Association: protein-protein complex associations from curated complexes
Measurement: association by literature curation

Genes (9):
- DNAJB11 (DnaJ heat shock protein family (Hsp40) member B11)
- HSP90B1 (heat shock protein 90 beta family member 1)
- HSPA5 (heat shock protein family A (Hsp70) member 5)
- HYOU1 (hypoxia up-regulated 1)
- P4HB (prolyl 4-hydroxylase subunit beta)
- PDIA4 (protein disulfide isomerase family A member 4)
- PPIB (peptidylprolyl isomerase B)
- SDF2L1 (stromal cell derived factor 2 like 1)
- UGGT1 (UDP-glucose glycoprotein glucosyltransferase 1)
